Organism: Rattus norvegicus
Source: miRDB v6.0
Method: targets predicted by MirTarget, scored from 50 to 100; a score above 80 is most likely real

Predicted targets, score 80 to 90 (20):
Med12l, Ampd3, Acin1, Mtarc1, Adck1, Mab21l1, Zfp330, Epc2, Cd48, Rab11a, Bfar, Raph1, Mdm2, Mllt11, Ppp3r2, Rnf20, Rnf111, Zhx3, Pip4k2b, Fbxl7

Predicted targets, score 90 to 100 (7):
Acer1, Atrn, C1qtnf3, Cyb5b, Nip7, Rnf139, Sod2

microRNA: rno-miR-880-3p
